# female breast carcinoma

Organism: Drosophila melanogaster
Source: Alliance of Genome Resources disease annotations
Evidence codes: IEA electronic annotation

A breast carcinoma that is manifested in the female breast.

Associated genes (2):
- htl (heartless): implicated via orthology, IEA based on FGFR2 (Hsa)
- btl (breathless): implicated via orthology, IEA based on FGFR2 (Hsa)

Identifier: DOID:7843
Synonyms: carcinoma of female breast; mammary carcinoma of female breast
Parent terms: is a female breast cancer; is a breast carcinoma
